# COR-L279

Organism: Homo sapiens
Source: Harmonizome dataset GDSC Cell Line Gene Expression Profiles
Set type: cell line
Association: gene-cell line associations by differential expression of gene across cell lines
Measurement: gene expression by microarray

disease: carcinoma, small cell (Cell Line Ontology, CLO_0002589)

High expression (643):
RAB11B, RNF2, STXBP5L, RIBC2, MAP6D1, CCIN, EPHX3, RAB3A, CADPS, PTGER1, LSM7, SLC6A3, IFT122, TIMM13, MS4A5, TNPO2, ASIC1, IKZF4, NEUROD2, SAA3P, LRP5L, YEATS2, LMO1, LPL, CCL21,
CDH20, FLJ22184, OCLM, FLJ13224, CRISP2, TENT4A, ADCY2, RFX2, NIPSNAP1, SULT4A1, DGCR5, CRYBA2, PTPRU, TTTY1, MGC2889, SIPA1L3, PPEF2, PODXL2, GAREM1, NT5M, PIAS2, ZCWPW1, SEC14L5, TSPY1, PLAAT1,
NPC1L1, VAV2, BPNT1, TUBA1C, UNC13B, SKP2, POLR2E, SLC17A6, SYN3, CPLX3, CLPP, SCGN, YJU2, VEZT, ESYT1, RPRM, SAFB, BTG3, OTULINL, BRD9, ZNF516, TAC3, HBZ, ABR, ECSIT,
DOT1L, GLRA3, RAP1GAP, TUBA1B, MED27, KCTD13, FEV, RIPPLY3, PKN1, NOS2, RGS11, ABCA3, CBLIF, LHX6, PPP2R1A, COMMD1, LMBR1L, ALAS2, CEP72, FOXH1, NHLH1, GRIK5, APBA1, ZFHX2, FARSA,
NT5DC3, AREG, PCDHGA9, TRIM45, PELP1, GRM7, TTC21B, STXBP1, PRKACG, ECE2, ZXDB, KDM6B, OR2S2, PAK3, CHODL, CDH22, PICK1, FAM120C, KHSRP, PEMT, PRDM13, ZBTB7B, BMP15, FSD1, ADRA2B,
ELN, TLE2, ZNF354A, HCRTR2, IBSP, ACAD10, POU6F1, LHX3, CHST8, DHX57, CACNG1, CSNK1E, DRD2, NPTXR, TMEM97, NFASC, ZNF205, H2AC16, OR2B2, HRH2, PFN2, MYT1, RNPS1, TAGLN3, OMG,
SLC8A2, ASGR2, ERI3, CBX8, WNT4, MYL7, PGAM2, STX1A, KCNC2, RAB26, MEX3D, ASCL3, MEST, DLK1, SARM1, MATN1, DOC2B, MT4, MEP1B, ICE1, RPS15, CASZ1, MED26, GPR50, GAD2,
GAD1, CETN1, OR7A5, KCNA10, RAD1, CDK5R2, THOP1, BTN1A1, USP2, DUSP8, SERGEF, ZSCAN2, RNASEH2A, XPO6, RAPGEF5, PAX4, BSN, PLEKHJ1, TRAPPC9, MAPT, ELOA2, HSPA1B, PHYHIP, RPL37, CDC34,
DGKB, INSR, NHLH2, C2CD2L, EMX1, FRS3, ZFYVE9, PCDH8, MCAM, DSCAM, TRPV1, SGSM3, MYF5, SEZ6L, TNP2, KIAA0485, SERPINI2, DHPS, MAST1, TINF2, PTOV1, NPPC, RBM10, HSP90AA1, SRPK3,
POLR2I, PTBP1, MCM2, PITPNM3, MAP2, MCF2, AMN, AQP4, DOC2A, ZNF428, TRGV7, KIF17, MED25, KRT83, HNF4A, ATXN2L, CALCR, CLDN17, MYBBP1A, KYAT1, CLXN, DDX25, STAB2, ITIH1, CSHL1,
E4F1, KCNJ6, CR1, OPRD1, MEGF8, PTMS, APBA3, NSMF, TXNRD3, ZNF81, POLRMT, NUDT7, STK25, KCNA1, TACR2, NCR2, EDA, KDM4B, OR1A2, INPP5J, KIR2DS5, ZNF395, LRRN2, MTMR10, DIP2A,
WDTC1, HOOK2, INSM1, MAP1S, YJU2B, RCAN3, CD200, DNAJB1, PRKAA1, TPI1, IQCB1, MORF4L2, PRDM9, ICAM5, PLSCR2, RABEPK, MAP3K10, RGS9, MIER2, CRMP1, EFNA5, NDUFB7, SDCCAG8, GADD45GIP1, MIF,
KCNJ10, MAPK8IP1, CHAF1A, CDKL2, RTN2, C1QB, KCNQ2, RAC3, HPCA, CAMKV, LMNB2, ABHD17A, LEFTY1, RGS4, GARNL3, MARCHF6, TMEM80, STX10, FPGS, PNLIP, DROSHA, KCNC1, CPB1, LEPR, TAB1,
STATH, LIM2, ATP6V0E2, DHX8, CBFA2T2, GTF2F1, PRDX2, KIR2DS4, TRIM17, GRIN2C, TRHR, KLF15, CACNB3, RFPL3, SMARCA4, GBA3, CALM1, FXR2, SPTB, SLC66A2, TRAP1, OSBP2, DLL3, SLC18A1, ZC3H7B,
TERT, XAB2, SERPINA2, H2BC3, SLURP1, TRIM46, AMELX, NUAK1, TBL1Y, KIF1A, TOP3A, RPL12, OR1F1, GDI1, POLD1, GLS2, KCNK3, LILRA4, PLA2G2F, REC8, ST8SIA5, ZNF76, TOP3B, CXXC4, DMC1,
KIT, TOM1, DUSP26, KIF5C, NCAM1, CACNA1S, ZBTB3, TP73, FOXG1, COQ8A, RPH3AL, SH3BP2, AQP7, WNT8B, SCHIP1, TRMT9B, NAT8, ZNRF4, AGO3, ENO2, MAST2, RXYLT1, AKR1A1, RAB3D, SCTR,
NDUFA7, TFR2, UQCR11, ASIP, HACL2, TRIM28, TLE6, PF4, OR51E2, LTC4S, TUBA1A, DLX5, ZNF215, SSX1, DRD5, SYNGR4, DFFB, HAGH, TM2D3, CGREF1, PCDHGA11, ADRA1A, ITGA2B, PDE4C, FLJ20712,
VPS72, MKRN1, NCOR2, ARHGAP33, MBD3, ACTL6B, C5AR2, LDHAL6B, MAP2K2, PLG, ILF3, H2AC15, NSUN7, IQCC, P2RY11, ABCC8, MAPK8IP2, LMX1B, NTHL1, ST7, CDKN2C, DRD1, PDE12, THYN1, RGS6,
ZNF480, GAMT, JUN, PLA2G2D, LOC57399, MPO, ADGRG3, MEF2D, PIK3R2, NAALADL1, STK11, TIMELESS, PCDH12, LAMC3, PNKP, CDK5R1, E2F1, KCNE5, GNA11, CAMK2A, CCDC33, NDUFB11, HMGN2, LILRB4, REPS1,
RAI14, NEB, GPR45, MCM4, NEUROD1, ANKRD13C-DT, RNF126P1, CLTCL1, PLA2G6, DKC1, GALR1, AHDC1, RPL36, LOC400655, CDH12, SDK1, NKX2-2, ISL1, SHC2, CHIT1, KCNH6, RNF8, CCDC14, IL12B, PCSK1,
CCL19, URB2, PAGE4, GTPBP3, IL12RB2, NRXN2, WDR4, PTGDR2, KIR2DL5A, DPEP3, GP1BA, ARF5, PIAS4, EPN2, RORB, ABHD10, SLC22A8, OR2J2, COPG2, CHRNA1, TRIM9, DYM, FOXA2, MOBP, VHL,
OAZ1, ACTL7B, MYO1D, OR3A1, GRK4, PDE2A, CNTNAP2, ALDOA, GPATCH4, PRLH, PPM1E, INO80B, UNC13A, GRIN1, H2BC9, TUBA4A, TFDP3, EIF4A2, REM1, CYP3A4, PYY, GABRB1, APBB3, GRIA1, ARL4D,
OR5I1, CRH, SLC9A1, SF3A2, MLXIPL, FETUB, SPTBN4, GRIK4, POLR1G, HK2, POU3F4, FUZ, CENPO, SDHAP1, CRYBB1, EXOC3, KIR2DS3, TRIO, MTHFD1, GNAT3, MZF1, BPI, MTA1, RGS16, RPS2,
EPS15L1, ADAMTSL2, ADRB3, ATL2, MEOX2, PCSK2, SMARCC2, SLC25A36, KDM8, ROBO4, PRKACA, UBXN6, OR52A1, ASGR1, AK5, FZD9, ALPL, LHX2, SAXO6, TSHR, CKB, ARF1, R3HDM2, CHRNE, DNM2,
ZIC3, DNAJC6, RANBP3, CEP97, TBC1D17, HDHD5, LUC7L, CLCA1, MEP1A, ALB, GRIK3, ELAVL2, EXTL3, RHBG, SH3GL2, NCLN, PRPH, CROCC, NIPBL, DLG4, SLN, DCHS1, PLA2G3, ABCA7, NKX3-2,
GNAT1, PGK2, BASP1, EEF2, UBE2NL, CD320, CDK3, FSHR, CD101, COPG2IT1, CNKSR2, TBX6, ABCA4, IFNA4, NFATC4, SIRT6, DDX31, HTR4

Low expression (234):
NIP7 ETF1 ATP6V1G1 GTF2F2 DNAJB14 MAP1LC3B CUL2 FAF2 SEPHS2 NRBF2 HNRNPF KIN UBE2D3 POMP CDC23 YIPF4 IBTK RNF14 AGFG1 PDCD6IP TMEM184C SPCS1 RMDN3 ATF1 ATMIN
RWDD3 RARS1 MCFD2 CLINT1 WDR55 CDC50A SREK1 PURA ZMPSTE24 DNAJC3 MAT2B KLHL18 SRA1 HSPA9 PPIP5K2 WDR46 GPATCH2 GHITM TAF7 WDR73 MRPL35 CCNH TRIM21 PRKRA ADPGK
ALG5 IARS1 PLIN3 NDST2 TMEM165 PIKFYVE NPTN DDX50 ACTR2 TMED7 PSMA5 ZNF217 FBXL5 PANK3 STIMATE ERBIN NIPA2 VDAC1 CREG1 OTUD4 SAR1A TMCO1 TRAM1 COPS2 RIPK1
CNIH1 WASHC5 DLD UNC50 DYNLL1 ANXA1 USP8 REEP5 CLPX IK KIF5B ITGA10 MED4 ARFIP1 SLC30A5 AGA GALNT10 THOC7 SIL1 COQ4 FEM1B ITFG1 CETN3 NEDD4 ZFX
EIF3A VPS26A OSTM1 EIF3J REST CHUK C1D PFDN1 ZNF20 PPP2CA SPG11 DNAJA2 DCTD TUBGCP5 NXT2 PEX11B MOCS2 PARK7 ERP44 DPP8 LAMTOR3 ERLIN2 SKP1 PRPF18 ZFAND5
AP3B1 NCOA4 RSU1 SLC36A1 UGP2 GDE1 NDUFC1 NSA2 CAV2 DCUN1D1 DENND4A RAB9A NDUFS4 TRIM5 MAPK6 ARIH1 TM9SF2 TTC1 DPY19L1 KAT2B PRMT3 OSGIN2 ZNF33B SLC38A2 LAP3
CRIM1 SNAP23 CCT6B SERINC5 MAPK9 GLUD2 ALOX12 PPIB CDC16 OXA1L RALB H6PD EDEM1 SPTLC1 ARF4 CHD1 PDIA3 UTP14C USO1 IRS1 SLC25A32 SMNDC1 SON GOT1 EFL1
SNAPC5 PCSK7 ZFAND6 SPSB1 CAPN7 USP46 FADD YME1L1 SLC20A2 CD1A PEX13 HERC5 CSF1 IL6ST SERINC3 FOSL1 SERTAD2 PSMD6 ELF1 WAPL CANX CNN2 MORF4L1 SH3BGRL EMC3
TFAM RNF146 RTF1 JADE2 GTF2A2 ZNF552 BNIP2 FAS ARHGAP12 BDH2 KPNA4 UBE2B SLC26A2 ERMP1 NFKB1 TBL1XR1 RHOA H2AZ1 RBM12 PDHX ACOT9 HADHB FSTL1 CD46 ATF7IP2
NDUFB5 WDR37 HSPA4 DHX29 DECR1 CENPS BCAN SYPL1 COMMD3
